estradiol binding (GO:1903924)
Homo sapiens, miEAA, GO Annotations indirect mature

microRNAs (2):
- hsa-miR-210-3p
- hsa-miR-518c-3p
